# galactose metabolic pathway

Organism: Homo sapiens
Source: Rat Genome Database Pathway Ontology annotations
Evidence codes: EXP inferred from experiment; IEA electronic annotation

Those metabolic reactions involved in the synthesis, utilization and/or degradation of galactose - an aldohexose epimeric with glucose at the 4 carbon. Galactose is a component of lactose and other oligosaccharides, cerebrosides and gangliosides, and of various glycolipids and glycoproteins.

Genes annotated directly: EXP from SMPDB; IEA from KEGG (14):
- AKR1B1 (aldo-keto reductase family 1 member B)
- B4GALT1 (beta-1,4-galactosyltransferase 1)
- G6PC1 (glucose-6-phosphatase catalytic subunit 1)
- GAA (alpha glucosidase)
- GALE (UDP-galactose-4-epimerase)
- GALK1 (galactokinase 1)
- GALT (galactose-1-phosphate uridylyltransferase)
- GCK (glucokinase)
- GLA (galactosidase alpha)
- GLB1 (galactosidase beta 1)
- HK1 (hexokinase 1)
- LCT (lactase)
- PGM1 (phosphoglucomutase 1)
- UGP2 (UDP-glucose pyrophosphorylase 2)

Genes annotated directly: IEA from KEGG (13):
- B4GALT2 (beta-1,4-galactosyltransferase 2)
- G6PC2 (glucose-6-phosphatase catalytic subunit 2)
- GALK2 (galactokinase 2)
- GANC (glucosidase alpha, neutral C)
- HK2 (hexokinase 2)
- HK3 (hexokinase 3)
- HKDC1 (hexokinase domain containing 1)
- LALBA (lactalbumin alpha)
- MGAM (maltase-glucoamylase)
- PFKL (phosphofructokinase, liver type)
- PFKM (phosphofructokinase, muscle)
- PFKP (phosphofructokinase, platelet)
- PGM2 (phosphoglucomutase 2)

Identifier: PW:0000042
Parent terms: is a carbohydrate metabolic pathway
Child terms with annotated genes: altered galactose metabolic pathway (2)
